# N-Acylsphingosine

Organism: Homo sapiens
Source: Enrichr library Metabolomics Workbench Metabolites 2022
Set type: enzymes and proteins linked to a metabolite
Resource: https://www.metabolomicsworkbench.org/

Genes (24):
- GALC (galactosylceramidase)
- SMPD4 (sphingomyelin phosphodiesterase 4)
- CERS2 (ceramide synthase 2)
- ASAH2 (N-acylsphingosine amidohydrolase 2)
- CERS3 (ceramide synthase 3)
- SMPD2 (sphingomyelin phosphodiesterase 2)
- ASAH1 (N-acylsphingosine amidohydrolase 1)
- CERK (ceramide kinase)
- SGMS2 (sphingomyelin synthase 2)
- CERS6 (ceramide synthase 6)
- ENPP7 (ectonucleotide pyrophosphatase/phosphodiesterase 7)
- ACER2 (alkaline ceramidase 2)
- GBA2 (glucosylceramidase beta 2)
- UGCG (UDP-glucose ceramide glucosyltransferase)
- CERS5 (ceramide synthase 5)
- DEGS2 (delta 4-desaturase, sphingolipid 2)
- SMPD3 (sphingomyelin phosphodiesterase 3)
- CERS1 (ceramide synthase 1)
- UGT8 (UDP glycosyltransferase 8)
- DEGS1 (delta 4-desaturase, sphingolipid 1)
- SGPP1 (sphingosine-1-phosphate phosphatase 1)
- SGPP2 (sphingosine-1-phosphate phosphatase 2)
- SGMS1 (sphingomyelin synthase 1)
- SMPD1 (sphingomyelin phosphodiesterase 1)
